# PMC6534900 F3

Organism: Homo sapiens
Source: Enrichr library PFOCR Pathways 2023
Set type: genes read from a pathway figure of a published paper
Resource: https://pfocr.wikipathways.org/

Genes (13):
WNT5A GATA4 SMAD1 WNT3A SMARCD3 SMAD4 MYCN FOXA2 KDR ISL1 EVX1 SMAD5 TBX5

Study: PMC6534900
